nuclear cap binding complex
Aspergillus nidulans FGSC A4, Gene Ontology annotations

A conserved heterodimeric protein complex that binds to the 5' terminal cap structure m7G(5')ppp(5')N of nascent eukaryotic RNA polymerase II transcripts such as pre-mRNA and U snRNA. The consists of proteins known as CBP20 and CBP80, binds to cap structures in the nucleus, and is involved in pre-mRNA splicing, 3'-end formation, and RNA nuclear export.

Identifier: GO:0005846
Synonyms: nuclear CBC
Parent terms: is a RNA cap binding complex
Aspect: cellular component
Evidence codes: IBA biological aspect of ancestor; IEA electronic annotation

Genes annotated directly (2):
- ANIA_06507 (NCBP1 family protein): part of, IBA; IEA
- ANIA_06142 (nuclear cap-binding protein subunit CBC2): part of, IBA; IEA
